Organism: Homo sapiens
Source: ChEA3 tissue library, adipose
Content: genes co-expressed with the factor in samples of this tissue

Co-expressed genes (300):
AP3B2, LETM1, FASTKD4, ACY1, EBP, NSDHL, SLC2A6, APOC1P1, PANK1, ACSF2, FRMD8, NR1H3, ITIH1, ACSS2, MKNK2, XPNPEP1, CITED1, H3C9P, ACAT2, ANKRD9, SCAMP5, FCRLB, CAGE1, MVD, PCYT2,
PPP1R27, KCNK7, LPCAT3, STARD7, MIEF1, UQCRFS1P1, FAR2, LGALS12, TTLL13, TALDO1, RP11-573D15.1, KLHL10, YARS2, AOC2, HACD1, AMBRA1, SLC25A1, PRSS50, EEF1A1P4, PDE1B, LARS2, HOXB6, FITM2, CPT2, RTL9,
FAM151A, ALDH3B2, MTRNR2L4, FBXO46, BEST1, TMIGD2, FASTKD5, NUDT19, FNDC4, RXRG, TMEM53, GAS2L2, PRKAR2A, CHP1, PLCXD1, STAR, HAVCR1, RP5-994D16.12, ALAS1, RP11-357G3.1, RP11-234B24.6, DDIT4L, ZBTB42, CLMN, MSMO1,
AQP11, ACLY, RP4-765C7.2, MVK, AFG3L2, HADHA, HOMEZ, COX10, SLC9A6, FCRLA, TRUB2, IDI1, MRPS16, MOGAT1, MTFP1, CLPB, LETM1P2, AP5S1, SHBG, CHIAP2, MARS2, LRBA, EIF4A1P4, PKD2L1, MTRNR2L5,
APOC1, EARS2, TLCD1, RPS4XP22, RAC3, RAB19, NDUFS1, KRT79, HSD17B7, IZUMO4, ALDH1B1, UGT1A4, GTF2IRD1P1, BSCL2, FANCE, MPC2, DHCR7, CLTCL1, RP11-278L15.6, SLC25A52, GBE1, ATP5F1AP2, RSPH9, SLC39A9, ASS1,
BBOX1, PHKA1P1, GLYCTK, KLHL25, PNPO, INSIG1, MMAB, HMGCR, COX18, TPGS1, RPS2P32, TARS2, POLR1E, GAPDHP72, HACL2, CYCSP45, RP1, GATC, EI24, LSS, TMX2P1, DHTKD1, CTC-260F20.3, UROS, DNAJA3,
DDX28, RP11-231P20.6, OSBPL11, PDSS1, HSPA8P8, DLAT, KHDC1, PCCB, PDK1, STK32C, PNPLA3, PYCR3, SSTR3, PPIHP1, SLC25A13, FNDC11, FOXD2, TST, FLVCR2, RP1-130H16.18, RP11-36C20.1, FDPS, ANKRD13B, RP11-80H5.5, AQP3,
GLRX2, RPL17-C18orf32, RIMS4, RAP1GDS1, HADHB, PDSS2, ESRRA, RPL7P36, ZBTB3, UFSP1, SLC25A20, KLHDC8B, RP11-500M8.7, UQCC1, CYP51A1, ALDOA, ACAD8, PRORP, ADGRB2, ASS1P9, NRCAM, AKAP5, COQ2, LPIN1, RP11-557J10.3,
HMGCS1, EEF1GP1, FOCAD, RP11-1012A1.4, NFS1, ZYG11B, TRPM8, RP11-564A8.4, ZNF772, MCCC2, LSMEM2, MRPL44, NCR3LG1, POLRMTP1, LRRN4CL, COQ9, ALG9, UNC13B, ARIH2OS, RRP9, ABCC11, HYAL3, CDK5, AC079922.2, WDR3,
RPS24P8, SYN2, GRPEL1, RP11-613M10.8, DDX49, RPS7P5, FTLP1, MCRIP2, STARD4, APMAP, OTUB2, RP11-343H5.4, TMX2, ETFDH, TMEM135, C1orf53, AF131216.1, TMPRSS5, RP11-371A22.1, HES6, VPS37D, LBHD1, ISOC2, TEX11, DHCR24,
CAPN5, PCK1, RP11-382M14.1, POLD2, ABHD8, SLC67A2, HSD17B12, DUS2, SELENOI, TRABD2A, AWAT2, GFM2, OXSM, VILL, MRPL30, ALKBH1, RP11-405L18.4, FADS1, TMEM97, VANGL1, AL513412.1, TAS1R3, AC073551.1, LLFOS-48D6.2, ECE2,
POMGNT1, RP11-395P16.1, SLC25A22, KLHL2P1, AC007229.3, ZNF3, FBXO10, MRO, RP11-889L3.4, CCDC134, ACADS, MAPK8IP2, AARS2, SCAP, BCKDHB, MRPL37, ATP10A, ZNF672, TTI1, DDO, DCTN4, RP11-261C10.8, HPGD, UBASH3B, SMG8

Transcription factor: NOTO (notochord homeobox)
